GO term: transcription by RNA polymerase I
Species: Candida albicans SC5314
Database: Gene Ontology annotations
Description: The synthesis of RNA from a DNA template by RNA polymerase I (RNAP I), originating at an RNAP I promoter.
Identifier: GO:0006360
Synonyms: transcription from Pol I promoter; transcription from RNA polymerase I promoter
Parent terms: is a DNA-templated transcription
Child terms with annotated genes: transcription initiation at RNA polymerase I promoter (7); transcription elongation by RNA polymerase I (5); termination of RNA polymerase I transcription (1); nucleolar large rRNA transcription by RNA polymerase I (5)
Aspect: biological process
Evidence codes: IBA biological aspect of ancestor; IEA electronic annotation

Genes annotated directly (2):
- CAALFM_CR04310CA (uncharacterized protein): acts upstream of or within, IEA
- RPA34 (DNA-directed RNA polymerase I subunit): acts upstream of or within, IEA

Genes annotated directly: involved in, IBA (4):
CAALFM_C307630CA, CAALFM_C403040WA, CAALFM_C404120CA, RPO26

Further genes annotated to more specific terms (13):
CAALFM_CR01950WA, RRN3, TBP1, CAALFM_C701400CA, RPA12, RPA190, CAALFM_C406090CA, RPA135, CAALFM_C202630WA, CAALFM_C112820CA, RRN11, RPC19, CAALFM_C201070WA
